Organism: Mus musculus
Source: miEAA, GO Annotations indirect mature

microRNAs (15):
- mmu-miR-466m-3p
- mmu-miR-181a-5p
- mmu-miR-677-5p
- mmu-miR-466o-3p
- mmu-miR-669m-5p
- mmu-miR-466h-5p
- mmu-miR-7b-5p
- mmu-miR-34b-5p
- mmu-miR-466m-5p
- mmu-miR-466f-3p
- mmu-miR-466j
- mmu-miR-146a-5p
- mmu-let-7b-5p
- mmu-miR-3102-3p
- mmu-miR-3093-5p

microRNA set: nuclear vitamin D receptor binding (GO:0042809)
